Factor: FOSB (FosB proto-oncogene, AP-1 transcription factor subunit)
Species: Homo sapiens
Database: ChIP-Atlas target genes
Method: ChIP-seq peaks within 1 kb of the transcription start site, averaged over public experiments; at most 1,000 genes are listed

Genes ranked by mean peak score (358):
WDR74, SIRT4, C12orf57, DNAJB4, POLDIP3, NPAS4, ZC3H10, TTI2, THOC6, HCFC1R1, CCDC80, SCRIB, H2BC5, H1-4, PARP2, ALDH3B1, HEXIM1, POLG2, FLOT1, P4HB, H4C5, ZNF574, SAV1, POLR3E, SETD5,
SNAPC5, CD68, ZBTB4, POLR2A, TLCD2, H1-2, KRABD2, H2BC4, H2AC6, BMAL1, SCAF1, RRAS, USP17L5, USP17L30, USP17L29, USP17L28, USP17L27, USP17L26, USP17L25, USP17L24, ARID4A, SACK1E, PPP6R3, ZCWPW1, MEPCE,
PLEKHG2, CSKMT, C11orf98, SECISBP2, ZNF34, POLD1, TYW2, H3C15, H3C14, H2AC19, H2AC18, H4C3, AP3M2, DYRK1B, SPAG9, H4C16, DOLPP1, PDE4A, MPND, H2AC11, H3C13, H2BC18, RNF225, RAD23A, H2BC21,
H2AC20, TAGLN2, UBB, ZNF565, ZNF146, LENG9, SELENOH, ERRFI1, TLCD1, GRAMD1A, RCCD1, SRSF7, H4C2, NOP53, NAT10, CDK12, PPIA, FIBP, SYVN1, SCAMP3, TSLIG1, USP3, RBBP4, H4C8, FNBP4,
KMT2E, SYCE2, WRAP53, TP53, SLX4IP, OVCA2, OPLAH, SLC50A1, ERCC1, CCDC97, SBNO1, TXNRD1, CCR7, RPL41, PIP4K2B, POFUT4, NAT14, LDLR, IKBKG, HTR5A, HIRIP3, MYADM, COQ8B, EIF1, RBKS,
BABAM2, VPS29, RAD9B, CCDC85B, NAA38, CYB5D1, SF3B3, COG4, H2BC11, TGFB2, MNT, ITPKC, WSB1, PRAF2, LEKR1, KRT8, NAA50, ATP6V1A, H2AC21, NR4A1, NARF, MCRIP1, KPTN, CASC3, SCN1B,
TOMM40, PTPA, PPP1R15A, CRAT, MSH4, KIF27, TAF8, BCL7C, DDX42, CCDC47, ANXA2, MTRFR, ZNF628, CLCF1, CHMP2A, ABCA7, SLC7A11, RPL36A-HNRNPH2, RPL36A, BTK, PHF12, MAN2C1, HMGA1, DDAH2, EIF3B,
CELSR3, EIF4A1, UNKL, MKLN1, IRF2BP2, NUMBL, PDK2, GSTA4, BLOC1S1, SLC66A3, FDXR, SYF2, NOP58, KPNB1, PWP1, SRRT, SMG9, RND1, RGPD2, RGPD1, TMEM101, SUMF2, SNF8, DMAC2, DHRS3,
TBCB, POLR2I, TACO1, PMVK, GARIN5B, LOC730098, WDR11, HNRNPUL1, H4C11, CUL9, H2BC12, H2AC12, CHD4, CENPA, RIN1, NFE2L1, SPEF1, ECT2, C18orf32, ANKRD40, STX16, SLC27A4, DENND3, DAPK3, PCBP1,
RNH1, OGA, GBA1, ABCA3, ZNF425, ZNF398, WDR81, PPFIA4, POR, RBM3, DNAJB14, C19orf48P, TAF1D, OPA3, MPV17, FBXW4, BKGD, RBM12, CPNE1, ALDH1A1, TIMM9, KLHL5, KIAA0586, ZNF384, SMG5,
PRDX1, C8orf58, ARSD, PIP4P1, TOM1L2, SFXN5, DRC3, DCAKD, CCDC34, APPL2, PYGO2, NCAPD2, MTRNR2L2, MRPL51, LOC101928120, H2BC15, H2AC15, POLR3D, RPS5, H2AZ2, COPZ1, VPS28, RAB11A, R3HDM2, PRKRIP1,
IREB2, IDH3B, UNK, TUBA1B, DHPS, COX16, CLCN3, ERLN, PFKFB3, CSE1L, GSE1, WDR1, TRIM37, TM4SF4, C2orf42, PER2, MLF2, UBE2M, PDCD2L, EPN1, TSPYL4, M6PR, KLRG1, H4C15, H4C14,
DSE, BRCA1, SIRT5, EDC4, RARS1, GNAL, TMEM230, TMED1, SHOC2, HES4, BBIP1, ZC3H4, ZBTB45, PURB, PTGES3, H4C4, CD2BP2, EXOSC6, POLB, SEPTIN9, PPP6R1, SLC38A2, MTRNR2L8, ZNF335, NOL8,
CENPP, SUPV3L1, MRPL15, ARIH1, MRPL45, PEX39, TRMO, FAM131A, RHOG, PRKRA, PJVK, MAZ, ZNG1E, ZNG1C, ZNF79, PPIP5K2, GIN1, USP32, SMAD3, MMP24OS, MMP24-AS1-EDEM2, SLC16A13, HEXIM2, NUCKS1, CLPB,
TMEM184A, CPPED1, TM4SF1, HIGD2B, BBS4, NAXE, ZNHIT1, PLOD3
